Organism: Homo sapiens
Source: Enrichr library ENCODE Histone Modifications 2015
Set type: genes marked by a histone modification in a cell type, from ChIP-seq
Resource: http://genome.ucsc.edu/ENCODE/downloads.html

Genes (2040):
A1BG A4GALT AAAS AAK1 AARSD1 AASS ABCB8 ABCD1 ABCD4 ABCE1 ABCG4 ABRACL ABTB1 ACIN1 ACOT7 ACOX1 ACOXL ACP7 ACTA2 ACTL6A ACTRT3 ACVR2A ACY3 ADAP2 ADAT3
ADCK1 ADD1 ADGRA2 ADGRA3 ADGRE5 ADGRF3 ADGRV1 ADIPOR1 ADNP ADNP2 ADORA2B AFG3L1P AGAP2-AS1 AGBL5 AGFG2 AGO2 AHCYL2 AIFM2 AIMP1 AIMP2 AIRIM AKAP12 AKAP13 AKAP8 AKR1B1
AKT2 AKTIP ALDH16A1 ALDOC ALG14 ALKBH5 ALKBH7 ALOX15P1 AMACR AMDHD2 AMOT ANG ANK3 ANKFY1 ANKK1 ANKLE1 ANKRD13A ANKRD20A5P ANKRD24 ANKRD27 ANKRD44 ANKS1A ANKS1B ANO5 ANTKMT
ANXA6 AP3S2 AP5B1 AP5S1 APBB1 APEH APIP APLN APOC1 APOLD1 APOM APP ARFGEF1 ARFRP1 ARHGAP11B ARHGAP12 ARHGAP17 ARHGAP21 ARHGAP24 ARHGAP31 ARHGAP40 ARHGAP42 ARHGEF11 ARHGEF12 ARHGEF17
ARHGEF26 ARHGEF26-AS1 ARID1A ARIH2OS ARL4C ARL6IP4 ARL6IP6 ARMC5 ARMC6 ARMCX6 ARMH1 ARPC4 ARPC4-TTLL3 ARPIN ARPIN-AP3S2 ARRDC2 ARSD ARSG ART5 ASPNAT ASPSCR1 ASXL1 ATAD2 ATF7IP ATL2
ATP12A ATRAID ATRN ATXN7 ATXN7L2 AVL9 AXIN2 B3GALNT2 B3GALT5-AS1 B3GNT4 B3GNT7 B3GNT9 B4GALNT4 B9D2 BACE2 BAHD1 BAIAP2 BAMBI BAZ1A BBS5 BCAP29 BCL2L1 BCL2L12 BCL9L BCR
BEND3 BID BIN1 BLOC1S4 BLVRA BMP1 BMP8A BMP8B BMPER BMPR2 BMS1 BOC BPNT2 BPTF BRD3 BRPF1 BRPF3 BRSK1 BRWD1 BSG BTAF1 BTBD19 BTBD3 BTN3A3 BYSL
C11orf52 C11orf91 C17orf75 C1orf216 C1orf35 C1QL4 C1QTNF1 C1RL C1RL-AS1 C2CD2L C2orf15 C2orf72 C5orf24 CA12 CA13 CABCOCO1 CACFD1 CACNA1D CACYBP CALD1 CAMSAP1 CAP2 CAPN1 CAPS2 CARD8
CASKIN1 CASP9 CASTOR3P CASZ1 CATSPERQ CBLL1 CBR3 CBX3 CBX3P2 CBX5 CBX6 CC2D2B CCBE1 CCDC102B CCDC110 CCDC117 CCDC126 CCDC134 CCDC138 CCDC142 CCDC160 CCDC171 CCDC186 CCDC22 CCDC28B
CCDC38 CCDC50 CCDC59 CCDC61 CCDC63 CCDC71 CCDC85A CCDC85B CCDC90B CCN2 CCNT1 CCS CCT2 CCZ1B CD2AP CD40 CD83 CDC123 CDC14B CDC20B CDC25A CDCA2 CDK11A CDK11B CDK13
CDK2AP1 CDK2AP2 CDK5R1 CDK5R2 CDKL5 CDON CEMIP CEMIP2 CENPBD1P CENPL CENPM CENPN CENPO CENPS CENPS-CORT CENPT CEP41 CEP68 CEP95 CEP97 CEPT1 CERCAM CERS2 CFAP221 CFAP299
CFAP58 CFAP69 CFAP77 CGGBP1 CGREF1 CHCHD10 CHCHD6 CHD3 CHD5 CHMP4A CHORDC1 CHPF CHRM1 CHRNA5 CHST3 CHST6 CHSY1 CHSY3 CIBAR1-DT CIC CIDECP1 CIMIP5 CIMIP6 CIRBP CIRBP-AS1
CITED4 CKAP4 CKS2 CLCC1 CLCN4 CLMP CLN5 CLN6 CLPB CLPSL2 CLPTM1 CLSPN CLUHP3 CMTM7 CNIH4 CNKSR1 CNN2 CNNM2 CNNM3 CNOT6L CNOT9 CNTNAP1 COCH COIL COL4A3
COL4A4 COL6A4P1 COMMD10 COPG2 COPS8 COQ10A COQ2 COQ6 CORO1A CORO1B CORO2B CORO7 CORO7-PAM16 COX15 COXFA4L3 CPEB2 CPOX CPS1 CRABP2 CRACR2B CRAMP1 CRCP CREBRF CRTC3 CRY1
CRY2 CRYBG1 CRYZ CSAD CSF1 CSTA CSTB CT62 CTBP2 CTDNEP1 CTDP1 CTDSP1 CTDSP2 CTDSPL2 CTF1 CTNNA1 CTPS1 CTPS2 CTSV CUL1 CUL2 CUL3 CUL4A CXADR CXCL2
CXCL8 CXXC1 CXXC4 CYB561 CYB561D2 CYB5D1 CYB5D2 CYB5R2 CYP46A1 CZIB DAB2 DAGLB DAP3 DARS2 DCAF1 DCBLD1 DCLK2 DCPS DCXR DDX1 DDX31 DDX60L DECR1 DEF8 DELE1
DENND10 DENND10P1 DENND1A DENND1B DENND2B DEPDC7 DGCR8 DGKD DGKH DHDH DHX30 DHX9 DIPK2A DIS3L DIS3L2 DISC1 DKFZP434A062 DLAT DLD DLG1 DLG4 DLGAP1-AS1 DLL1 DMAC2L DMC1
DNAAF19 DNAAF2 DNAJA4 DNAJC13 DNAJC14 DNAJC28 DNAJC4 DNAJC7 DNAJC9 DNPH1 DOCK1 DOCK3 DOCK8 DOK7 DORIP1 DPP3 DPY19L2P3 DPY19L4 DR1 DRAM1 DRC8 DSC2 DSE DSTN DTWD2
DTX4 DUSP19 DUSP26 DVL1 DYNC1I1 DYNC2I2 DYRK1A DYRK2 DZIP1L E2F2 E2F5 E2F6 EBF2 ECHDC1 ECHDC3 ECPAS EDF1 EED EEF1A2 EFHD1 EFNA4 EFNB2 EGLN2 EIF1AX EIF2B5
EIF3F EIF4G1 EIF4G3 EIF5B ELL3 ELMO3 ELOVL3 ELP3 ELP6 EMBP1 EME2 EML1 EML3 EML5 ENDOG ENKUR ENOX1 EOGT EOMES EPAS1 EPC2 EPHB4 EPM2A EPS8L1 EPSTI1
ERAP1 ERCC8 ERGIC1 ERMAP ERMP1 ERO1A ERVK13-1 ESPL1 ESPN ETS2 EWSR1 EXOC2 F10 FAABTP FABP5P3 FAHD2A FAHD2B FAIM FAM110C FAM110D FAM111A FAM117B FAM131A FAM151B FAM161B
FAM168B FAM169A FAM171A1 FAM185A FAM219A FAM219B FAM222A FAM53C FAM86C1P FAM91A1 FANCA FANCB FANCE FBRSL1 FBXL13 FBXL16 FBXL19 FBXL3 FBXO11 FBXO30 FBXO31 FBXO4 FBXO45 FBXO6 FBXW11
FBXW7 FDX1 FEM1A FEM1B FER1L5 FGF19 FGF2 FGFR1 FGFR4 FHAD1 FHIP1A FIBCD1 FIRRM FJX1 FKBP8 FLII FLJ34208 FLJ35946 FLT3LG FLVCR2 FMNL1 FMNL2 FMO4 FN1 FOCAD
FOXA1 FOXD1 FOXP1 FOXQ1 FRAT2 FRMD5 FRMPD1 FSD1L FST FSTL3 FTCDNL1 FTL FUT2BP FUT3 FUZ FXYD6-FXYD2 FYN FYTTD1 FZD2 FZD6 G3BP1 GAB1 GABRQ GADD45GIP1 GALNS
GALNT5 GALNT6 GARIN5A GASK1A GATD1 GBE1 GBP3 GCLM GDPD5 GEMIN6 GEN1 GGA1 GJB4 GJB5 GLB1L GLIPR1L1 GLMP GLUL GLYCTK GMNC GNG12 GNG5 GNG8 GOLGA7B GOLPH3
GPATCH1 GPER1 GPHN GPN1 GPN2 GPN3 GPR137 GPR161 GPR173 GPR20 GPR37 GPSM1 GRB14 GRHL1 GRSF1 GSDMD GSTP1 GTF2A1 GTF2H2C GTF2H2C_2 GTF3C4 GULP1 H1-10 H1-10-AS1 H2AC14
H2AC15 H2AC20 H2BC12 H2BC15 H2BC18 H2BC21 H2BC26 H2BC4 H6PD HAR1B HBP1 HDAC7 HDHD3 HEATR6 HECTD4 HECW2 HERC1 HERC5 HERPUD1 HES2 HEXB HEXD HEXIM2 HFM1 HIGD2A
HIP1R HIPK1 HIPK2 HIPK3 HIVEP1 HLA-H HLCS HMGA2 HMSD HNRNPAB HNRNPDL HNRNPUL2 HNRNPUL2-BSCL2 HOGA1 HOTTIP HOXA1 HOXA10 HOXA10-HOXA9 HOXA13 HOXA4 HOXB4 HOXC4 HOXC5 HOXC6 HR
HS3ST3B1 HSD17B7 HSD17B7P2 HSD3B7 HSD52 HSF2BP HSP90AB1 HSPA6 HTR6 HTR7 HTT HTT-AS HYMAI ICA1 ICE1 ICOSLG ID3 IDE IDH2 IDH3A IDI1 IDNK IFI27L1 IFIT2 IFIT5
IFITM2 IFT43 IFT70B IGF2BP3 IGFBP3 IGFBP6 IGSF3 IK IL15 IL1RAPL1 IL4R IL6R ILDR2 ILKAP IMMT INAFM1 INAVA INCA1 ING1 ING5 INO80D INPP5E IQCN IRF7 IRX4
ISY1 ISY1-RAB43 ITGA10 ITGAX ITPA ITPRIPL2 ITSN1 ITSN2 IVD JADE2 JAZF1-AS1 JDP2 JHY JMY JOSD1 JTB JUP KANK1 KANSL3 KAT2B KAT6A KAT6B KBTBD11 KBTBD3 KBTBD8
KCMF1 KCNF1 KCNJ11 KCNJ12 KCNJ2 KCNJ5-AS1 KCNK6 KCNN1 KCNN3 KCNQ1OT1 KCTD11 KCTD20 KDM4A KDM5B KDM8 KHDRBS1 KIAA0040 KIAA0319L KIAA0513 KIAA0586 KIAA1586 KIF13B KIF1B KIF26B KIF9
KLC4 KLF12 KLF14 KLF3 KLF3-AS1 KLF7 KLHDC4 KLHL18 KLHL35 KLRG2 KMT5B KNDC1 KPNA3 KPTN KRT18 KRTAP4-7 LACC1 LAMC1 LANCL2 LAPTM4A LAPTM4B LARP1 LARP1B LATS1 LBR
LEMD3 LENG8 LENG9 LEPROTL1 LGALSL LGR4 LHPP LIN9 LINC00339 LINC00460 LINC00466 LINC00511 LINC00574 LINC01138 LINC01465 LINC02908 LIX1L LLGL1 LMF1 LMNB1 LMNTD1 LMTK2 LMX1B LNPEP LOC100128191
LOC100128292 LOC100128338 LOC100128640 LOC100128788 LOC100129387 LOC100130238 LOC100130275 LOC100130581 LOC100130950 LOC100131193 LOC100131434 LOC100132352 LOC100133091 LOC100133315 LOC100134368 LOC100286793 LOC100287036 LOC100287177 LOC100288069 LOC100288974 LOC100289509 LOC100289561 LOC100302401 LOC100302650 LOC100505483
LOC100505678 LOC100505681 LOC100505854 LOC100505933 LOC100506033 LOC100506343 LOC100506394 LOC100506451 LOC100506649 LOC100506686 LOC100506783 LOC100506810 LOC100506874 LOC100507050 LOC100507217 LOC100507557 LOC100507589 LOC100630918 LOC100630923 LOC113230 LOC145216 LOC150381 LOC202181 LOC257358 LOC283089
LOC284751 LOC285501 LOC286190 LOC338651 LOC338799 LOC339874 LOC340544 LOC344967 LOC387647 LOC388553 LOC389765 LOC389791 LOC400027 LOC400752 LOC400891 LOC439994 LOC440173 LOC440356 LOC440434 LOC440600 LOC440700 LOC440925 LOC595101 LOC641298 LOC642236
LOC642846 LOC642852 LOC643339 LOC644714 LOC645513 LOC645676 LOC646762 LOC646903 LOC647323 LOC654433 LOC727710 LOC728084 LOC728613 LOC728723 LOC728743 LOC728819 LOC729156 LOC729678 LOC84989 LOC93622 LONRF1 LRBA LRCH3 LRFN4 LRGUK
LRIG3 LRP11 LRP12 LRP3 LRRC32 LRRC37A3 LRRC42 LRRC61 LRRCC1 LTBP1 LTBP3 LYPD6B LYRM4 LYSMD2 M1AP MACF1 MACROD1 MACROH2A2 MADD MAEA MAGI3 MAML1 MAML2 MAN2A1 MAP1B
MAP1S MAP2K7 MAP3K14 MAP3K3 MAP3K6 MAP4 MAP7 MAPK6 MAPK8IP2 MAPKAPK5-AS1 MARCHF10 MARCHF6 MARCHF7 MARCHF8 MARCHF9 MARCKS MARVELD1 MAST2 MASTL MAT2A MATCAP1 MATCAP2 MATN2 MATR3 MB21D2
MBD3 MBD6 MBLAC1 MBNL1-AS1 MBNL3 MBTPS2 MC1R MCC MCF2L2 MCFD2 MCM3AP-AS1 MDGA1 MDK ME1 MEAK7 MED11 MED16 MED24 MEGF6 MEGF9 MEIG1 MEIS3 MEMO1 MESP1 METTL2A
METTL2B METTL8 MFSD1 MGAT2 MGAT4B MGC2752 MGRN1 MGST3 MIA3 MICAL1 MICOS13 MIDEAS MIER3 MINPP1 MIR1258 MIR1292 MIR135B MIR1469 MIR1470 MIR17HG MIR191 MIR203A MIR203B MIR2277 MIR3124
MIR3184 MIR3189 MIR330 MIR3613 MIR3655 MIR3656 MIR3661 MIR3678 MIR3687 MIR3928 MIR4488 MIR4492 MIR4505 MIR4645 MIR4664 MIR4669 MIR4710 MIR4783 MIR4784 MIR4787 MIR484 MIR638 MIR92B MIR935 MIRLET7I
MIS12 MKRN1 MKRN3 MKS1 MLEC MLF2 MLST8 MMP19 MMP25 MMP28 MMP7 MN1 MNT MOB1B MOB2 MOB3A MOB4 MOGS MPC2 MPDU1 MPHOSPH8 MPZL1 MRC2 MRFAP1 MRI1
MROH8 MRPL28 MRPL36 MRPL4 MRPL48 MRPL57 MRPL9 MRPS12 MRPS24 MRPS28 MRTFA MRTFB MSANTD2 MSL1 MST1 MT1F MTARC2 MTBP MTHFD2L MTMR11 MTMR2 MTMR9 MTRF1L MUTYH MX1
MXD4 MXI1 MYB MYCBP2 MYH9 MYNN MYO19 MZT2A MZT2B NAA38 NAGK NAGLU NAGPA NAGS NAP1L4 NARS1 NBPF1 NBPF3 NCAPD2 NDUFA2 NDUFAF3 NDUFB2 NECTIN3 NEDD4 NEK8
NELFCD NEMP2 NEURL2 NFATC2 NFE2 NFE2L2 NFE2L3 NFIA NFKB1 NICN1 NICOL1 NIPSNAP1 NIPSNAP3A NKD2 NKTR NKX6-1 NMB NME5 NMT1 NOG NOL4L NONO NOP53 NOPCHAP1 NOS1AP
NOTCH2NLA NPC1 NPDC1 NPHP1 NPRL2 NPY1R NR2C2 NR2F6 NRM NRP2 NSMCE3 NSUN5P1 NTN4 NTPCR NUBP1 NUCB2 NUDT19 NUDT4 NUDT4B NUDT5 NUDT8 NUP153 NUP160 NUP42 NXN
OAS3 OAZ3 OCEL1 OCLN OCRL ODAD2 ODAD4 OGFR OIP5-AS1 ONECUT3 ORAI1 OSBPL10 OSGIN2 OTUB2 OTUD1 OTUD3 OTUD5 OTULIN OTX1 OXCT1 P2RX4 P2RY6 P4HTM PACSIN1 PAFAH1B2
PAGR1 PAH PAICS PAIP1 PALS2 PAN3 PANK2 PANK4 PAQR5 PARD3B PARD6B PARP9 PARVA PASK PATJ PATZ1 PAXBP1-AS1 PAXIP1 PBLD PBX4 PBXIP1 PC PCBD1 PCBD2 PCDHAC1
PCDHAC2 PCDHGA10 PCED1A PCGF1 PCNT PCNX2 PCOLCE2 PCSK6 PCYOX1 PDCD10 PDCD5 PDE3A PDE7A PDE9A PDIK1L PDX1 PDXDC2P PDXP PEAK1 PELP1 PES1 PET117 PEX5 PFDN4 PGAM1
PGBD2 PGGHG PHF14 PHF8 PHKA2 PHLDA3 PHPT1 PHRF1 PHYKPL PI4K2A PI4K2B PIEZO1 PIGB PIGG PIGO PIGS PIGU PIM3 PIP4K2B PIR PITPNC1 PKIA PKN3 PLA2G7 PLA2R1
PLCB4 PLEKHA2 PLEKHA3 PLEKHA8 PLEKHB2 PLEKHG2 PLEKHH1 PLEKHH2 PLEKHM1P1 PLEKHO1 PLIN5 PLOD2 PLOD3 PLP2 PLPP3 PLSCR1 PLSCR3 PMEL PMF1 PMF1-BGLAP PMS2P1 PMS2P5 PNPLA7 POLD1 POLE
POLE4 POLG POLR1G POLR2J POM121 POM121C PON3 PPFIA3 PPIL1 PPIL6 PPP1R12A PPP1R13L PPP1R35 PPP1R37 PPP1R3E PPP2CB PPP2R5A PPP3CC PPP3R1 PPP4R3A PPP6C PPP6R3 PPT1 PRC1 PRDM10
PRDM10-DT PRH1-PRR4 PRIMA1 PRKAA1 PRKACA PRKAR1A PRKAR1B PRKCE PRKG1 PRMT2IP PRNP PROS1 PROSER2 PRPF38B PRR19 PRSS12 PRSS27 PRXL2A PSMA3-AS1 PSMA7 PSMB2 PSMD13 PTGER4 PTGFRN PTGR3
PTMA PTP4A1 PTPA PTPN12 PTPN21 PTPRG PTPRJ PUF60 PURB PXDC1 PXK PYY QKI RAB12 RAB13 RAB18 RAB19 RAB21 RAB23 RAB27B RAB35 RAB3IP RAB40C RABEP1 RABEP2
RABL2A RABL3 RAD21-AS1 RAD23A RAET1K RAI1 RALGAPA1 RALY RAMAC RANBP1 RANBP2 RANBP9 RASA1 RASA2 RASAL1 RASSF2 RASSF5 RASSF6 RAVER2 RBKS RBM20 RBM27 RBM43 RBMS1 RCOR2
RDH10 RDH14 REEP1 RESF1 REV1 REV3L REXO1 RFC4 RFXANK RGMB RGS17 RGS6 RHEB RHOB RHOC RIBC1 RNASE4 RNF103-CHMP3 RNF123 RNF125 RNF138P1 RNF146 RNF167 RNF169 RNF19B
RNF217-AS1 RNF220 RNF38 RNF5P1 RNU6ATAC RO60 ROM1 RPH3AL RPL11 RPL13 RPL23AP53 RPL23AP7 RPL23AP82 RPL32P3 RPP14 RPP25 RPP40 RPRD2 RPS10 RPS10-NUDT3 RPS19 RPS2 RPS6KA5 RPSAP52 RRAGD
RRP7A RSPH3 RSPO1 RTL8A RUBCNL RUFY1 RUNDC1 RUSC1-AS1 RWDD2B RXYLT1 RYBP S100A10 S100A2 S100A6 SAC3D1 SAMD11 SASH1 SCAF8 SCAMP2 SCAMP4 SCARNA13 SCD5 SCG2 SCIN SCN1B
SCN4B SCRN1 SCYL2 SCYL3 SDC1 SDHAF1 SDHAP1 SEC23B SEC24B SEC61A2 SELENOO SEMA3A SEMA3C SEMA3G SEMA5B SENP7 SEPTIN7P9 SEPTIN8 SERPINA1 SESN3 SESTD1 SETD1A SETD1B SETD2 SETD4
SETD7 SETD9 SETMAR SFI1 SFRP4 SGCB SGF29 SGK1 SGK3 SGMS2 SH2B1 SH2D5 SH3BGRL SH3BGRL2 SH3BGRL3 SH3GLB1 SHFL SHH SHISA4 SHISA5 SHKBP1 SHOC2 SHOX2 SHPRH SHROOM1
SHROOM2 SHTN1 SIAH1 SIM2 SIMC1 SIX1 SIX4 SKIC8 SKIDA1 SLC12A2 SLC15A1 SLC16A13 SLC16A6 SLC22A4 SLC25A10 SLC25A14 SLC25A27 SLC25A38 SLC25A4 SLC27A2 SLC27A6 SLC29A1 SLC2A13 SLC2A4 SLC2A8
SLC35A5 SLC35C1 SLC35E2B SLC35F2 SLC36A1 SLC37A2 SLC38A1 SLC39A10 SLC39A4 SLC39A8 SLC41A1 SLC44A2 SLC45A3 SLC4A1AP SLC6A6 SLC6A9 SLC71A2 SLC71A3P SLC7A8 SLF2 SLIRP-OT1 SMAD2 SMAD3 SMAD4 SMARCA2
SMC3 SMCHD1 SMIM13 SMIM7 SMOX SMURF2 SMYD2 SNAP23 SNHG4 SNORA10 SNORA13 SNORA14B SNORA21 SNORA48 SNORA64 SNORA7A SNORD100 SNORD101 SNORD104 SNORD12C SNORD18A SNORD26 SNORD42B SNORD43 SNORD49B
SNORD50A SNORD54 SNORD55 SNORD59A SNORD61 SNORD68 SNORD75 SNORD76 SNORD78 SNORD95 SNRPA SNRPC SNRPD3 SNTB1 SNTB2 SNX25 SNX3 SNX5 SOWAHA SOWAHB SOWAHD SOX12 SOX13 SP1 SP3
SP8 SPACA5 SPATA12 SPATA2 SPATA33 SPATS2 SPEN-AS1 SPHK1 SPIN1 SPMIP4 SPRED1 SPTSSA SQSTM1 SRGAP1 SRGAP3 SRP54 SRP9 SRSF7 SRSF8 SS18L1 SSH2 SSR4 ST13 ST3GAL6 ST6GAL1
ST7-AS1 STAG1 STAG3L4 STAMBPL1 STARD4 STBD1 STIM1 STK11 STK11IP STK25 STKLD1 STON1 STPG2 STRIP2 STUB1 STX3 STX5 SUDS3 SUGP2 SUGT1P1 SUMO3 SUPT3H SUZ12 SUZ12P1 SVIL
SWSAP1 SYNGR1 SYNM SYNPO2 SYPL1 SYPL2 TACO1 TACSTD2 TAF3 TAF4 TAF5L TAF6 TARBP1 TBC1D1 TBC1D32 TBC1D8 TBC1D9B TBCD TBCK TBX1 TCAF1 TCP11L1 TEFM TEKT4P2 TENT4B
TENT5B TEP1 TERF1 TESMIN TGIF2-RAB5IF THAP3 THAP4 THAP7 THAP7-AS1 THEM4 THG1L THRB TIMM13 TIMM17B TIMM50 TIPARP TLCD4-RWDD3 TLCD5 TLK2 TLL1 TLR5 TM4SF19 TM4SF19-DYNLT2B TMEFF1 TMEM109
TMEM115 TMEM123 TMEM131 TMEM138 TMEM144 TMEM145 TMEM164 TMEM165 TMEM17 TMEM170A TMEM18 TMEM181 TMEM185B TMEM192 TMEM198B TMEM201 TMEM209 TMEM216 TMEM221 TMEM243 TMEM25 TMEM253 TMEM256 TMEM256-PLSCR3 TMEM40
TMEM42 TMEM53 TMEM63A TMEM64 TMEM8B TMEM91 TMEM9B TMOD1 TMT1A TMTC2 TMTC4 TNFAIP3 TNFRSF10B TNFRSF18 TNIK TNRC6A TNRC6B TNS4 TOE1 TOMM40 TONSL TOPORS TOR1AIP1 TOR4A TP53BP1
TP53INP1 TP53INP2 TPD52 TPRN TRAF3 TRAF3IP2-AS1 TRAF5 TRIB3 TRIM15 TRIM2 TRIM24 TRIM28 TRIM38 TRIM41 TRIM47 TRIM7 TRIR TRMT10A TRMU TRPC3 TSC22D1 TSC22D3 TSGA10 TSPAN12 TSPAN3
TSPEAR-AS1 TSPYL1 TTC31 TTC32 TTC9 TTF1 TTLL11 TTLL3 TUBA4B TUBB4B TUBB6 TUBGCP2 TVP23B TVP23C TVP23C-CDRT4 TXLNA TXNL4B TYW1 TYW1B TYW5 UAP1L1 UBAC2 UBAP2 UBE2A UBE2B
UBE2H UBE2I UBE2S UBE2V2 UBE2Z UBE3C UBLCP1 UBN1 UBN2 UBR5 UBTD2 UBTF UBXN2A UBXN2B UFC1 UGCG UGT8 ULBP1 ULK1 UMPS UNC45A UNG UNK UPF2 UPF3A
UPK3A URGCP-MRPS24 USF3 USP11 USP25 USP3 USP34 UTS2B VAMP3 VAMP4 VASN VCL VCPKMT VDAC1 VGLL4 VIM VMA22 VTI1B VWA3B VWDE WASH2P WASHC2A WASHC2EP WBP1 WBP4
WDFY3 WDR11 WDR13 WDR26 WDR70 WHAMMP2 WWC2 WWC2-AS2 WWTR1-AS1 XKR8 XXYLT1 YAP1 YBEY YIPF6 YJU2 YPEL2 YTHDF2 YWHAH-AS1 YWHAQ YWHAZ YY1AP1 ZBBX ZBED2 ZBED3 ZBTB10
ZBTB20 ZBTB37 ZBTB44 ZBTB7C ZC3H11A ZC3H18 ZC3H7A ZCCHC14 ZCCHC2 ZCWPW1 ZDBF2 ZDHHC14 ZDHHC21 ZDHHC4 ZEB1 ZFAND3 ZFAT ZFHX3 ZFHX4 ZFP1 ZFP36L1 ZFP41 ZFPL1 ZFTA ZFTRAF1
ZFX ZFYVE9 ZHX1-C8orf76 ZHX2 ZMAT1 ZMYM1 ZMYND11 ZMYND12 ZMYND15 ZNF12 ZNF134 ZNF155 ZNF16 ZNF165 ZNF200 ZNF22-AS1 ZNF239 ZNF264 ZNF280B ZNF286A ZNF319 ZNF322 ZNF333 ZNF335 ZNF33A
ZNF33B ZNF362 ZNF365 ZNF396 ZNF41 ZNF414 ZNF417 ZNF428 ZNF431 ZNF432 ZNF440 ZNF443 ZNF446 ZNF484 ZNF493 ZNF503 ZNF503-AS2 ZNF514 ZNF518A ZNF518B ZNF57 ZNF574 ZNF575 ZNF579 ZNF581
ZNF587 ZNF595 ZNF613 ZNF628 ZNF629 ZNF639 ZNF641 ZNF658 ZNF678 ZNF687 ZNF688 ZNF697 ZNF702P ZNF704 ZNF711 ZNF718 ZNF721 ZNF740 ZNF747 ZNF765 ZNF771 ZNF775 ZNF782 ZNF783 ZNF784
ZNF787 ZNF792 ZNF815P ZNF84 ZNF843 ZNF860 ZNHIT1 ZNRF2P1 ZNRF2P2 ZRANB3 ZSCAN31 ZSWIM4 ZSWIM8 ZXDA ZXDB

Gene list: H3K4me3 HCT116 hg19
